parathyroid hormone receptor binding
Canis lupus familiaris, Gene Ontology annotations

Binding to a parathyroid hormone receptor.

Identifier: GO:0031856
Parent terms: is a G protein-coupled receptor binding
Aspect: molecular function
Evidence codes: IEA electronic annotation

Genes annotated directly (1):
- PTH (parathyroid hormone): enables, IEA
